# smoothened signaling pathway involved in regulation of cerebellar granule cell precursor cell proliferation

Organism: Homo sapiens
Source: miEAA, miRPathDB GO Biological process mature

microRNAs (3):
hsa-miR-125b-5p hsa-miR-324-5p hsa-miR-326
